Relations of Homo sapiens RIMOC1 in curated interaction databases, through Pathway Commons

RIMOC1 interacts with CCNF (BioGRID) [PMID 36114006]; CCZ1 (BioGRID) [PMID 34432599]; CCZ1B (BioGRID) [PMID 34432599]; CENPJ (IntAct/BioGRID) [PMID 26638075]; CLEC16A (BioGRID) [PMID 36538041]; DDA1 (BioGRID) [PMID 37689310]; ELAVL1 (BioGRID) [PMID 19322201]; GPR17 (BioGRID) [PMID 33961781]; HAT1 (BioGRID) [PMID 26344197]; HCST (BioGRID) [PMID 33961781]; LRFN4 (IntAct/BioGRID) [PMID 28514442, 33961781]; MRM1 (BioGRID) [PMID 33961781]; PHPT1 (BioGRID) [PMID 28675297]; RAB7A (BioGRID) [PMID 29360040, 34432599]; SPMIP5 (BioGRID) [PMID 33961781]; SUOX (IntAct/BioGRID) [PMID 32296183]; TACSTD2 (BioGRID) [PMID 33961781]; TAFA3 (IntAct/BioGRID) [PMID 28514442, 33961781]; TAX1BP1 (BioGRID) [PMID 33545068]; TGOLN2 (BioGRID) [PMID 35696571]; TRIM67 (BioGRID) [PMID 36215168].